INSL6 (Homo sapiens): relations recorded in curated interaction databases

INSL6 interacts with ACIN1 (IntAct/BioGRID) [PMID 28514442, 33961781]; ALK (IntAct) [PMID 14968112]; ARMC8 (IntAct/BioGRID) [PMID 28514442, 33961781]; FBXO45 (BioGRID) [PMID 33961781]; FREM2 (BioGRID) [PMID 33961781]; FSTL1 (IntAct/BioGRID) [PMID 28514442]; GID4 (IntAct/BioGRID) [PMID 28514442, 33961781]; GID8 (IntAct/BioGRID) [PMID 28514442, 33961781]; HBD (BioGRID) [PMID 33961781]; HSPA5 (IntAct/BioGRID) [PMID 28514442, 33961781]; LRP2 (IntAct/BioGRID) [PMID 28514442, 33961781]; MAEA (IntAct/BioGRID) [PMID 28514442, 33961781]; MKLN1 (IntAct/BioGRID) [PMID 28514442, 33961781]; MYCBP2 (BioGRID) [PMID 33961781]; NPM1 (IntAct) [PMID 14968112]; POTEF (IntAct/BioGRID) [PMID 28514442, 33961781]; PPM1A (IntAct/BioGRID) [PMID 28514442, 33961781]; PPP1CA (HPRD) [PMID 17374523]; RANBP10 (IntAct/BioGRID) [PMID 28514442, 33961781]; RANBP9 (BioGRID) [PMID 33961781]; RMND5A (IntAct/BioGRID) [PMID 28514442, 33961781]; RMND5B (BioGRID) [PMID 33961781]; RNF123 (IntAct/BioGRID) [PMID 28514442, 33961781]; TCEAL9 (IntAct/BioGRID) [PMID 28514442, 33961781]; UBAC1 (IntAct/BioGRID) [PMID 28514442, 33961781].
INSL6 interacts with WDR26 (IntAct/BioGRID) [PMID 28514442, 33961781]; ZMYND19 (IntAct/BioGRID) [PMID 28514442, 33961781].